Organism: Mus musculus
Source: MSigDB 2026.2.Mm, Mammalian Phenotype Ontology

Members (9):
Amer1, Bmper, Cacna1s, Nabp2, Runx2, Scx, Sox9, Tgfb2, Tgfbr3

Gene set: MP_ABSENT_DELTOID_TUBEROSITY
missing the rough elevation at the middle of the lateral side of the shaft of the humerus to which the deltoid muscle attaches
Exact source: MP:0004354
